# Cinnarizine H1-Antihistamine Action

Organism: Homo sapiens
Source: SMPDB, Enrichment Map gene sets

Genes (8):
- NFKB1 (nuclear factor kappa B subunit 1)
- PLCB1 (phospholipase C beta 1)
- PRKCB (protein kinase C beta)
- HRH1 (histamine receptor H1)
- ITPR1 (inositol 1,4,5-trisphosphate receptor type 1)
- GNG2 (G protein subunit gamma 2)
- GNAQ (G protein subunit alpha q)
- GNB1 (G protein subunit beta 1)

Identifier: SMP0059110
